Disease: ptosis
Species: Danio rerio
Database: Alliance of Genome Resources disease annotations
Description: An eye disease characterized by the drooping or falling of the upper or lower eyelid.
Identifier: DOID:0060260
Synonyms: blepharoptoses; blepharoptosis; drooping eyelid; Eyelid Ptoses; eyelid ptosis
Parent terms: is a eyelid disease
Child terms with annotated genes: Baraitser-Winter syndrome (8); Ohdo syndrome (2); 3MC syndrome 2 (1); congenital fibrosis of the extraocular muscles 2 (1); Oliver-McFarlane syndrome (2)
Evidence codes: IEA electronic annotation

Associated genes (7):
- tubb2 (tubulin, beta 2A class IIa): implicated via orthology, IEA based on TUB2 (Sce)
- tubb2b (tubulin, beta 2b): implicated via orthology, IEA based on TUB2 (Sce)
- tubb4ba (tubulin, beta 4B class IVba): implicated via orthology, IEA based on TUB2 (Sce)
- tubb4bb (tubulin, beta 4B class IVbb): implicated via orthology, IEA based on TUB2 (Sce)
- tubb4bl (tubulin, beta 4B class IVb-like): implicated via orthology, IEA based on TUB2 (Sce)
- tubb5 (tubulin, beta 5): implicated via orthology, IEA based on TUB2 (Sce)
- zgc:65894 (zgc:65894): implicated via orthology, IEA based on TUB2 (Sce)

Further genes annotated to more specific terms (14):
actb1, actb2, actc2, kat6b, acta2, acta1a, colec11, med12, phox2a, pnpla7b, acta1b, actc1b, acte1, pnpla6
